Organism: Arabidopsis thaliana
Source: Gene Ontology annotations
Aspect: cellular component
Evidence codes: IBA biological aspect of ancestor; IEA electronic annotation

Genes annotated directly (2):
- AT2G01640 (ribosome biogenesis protein): part of, IEA
- AT5G20600 (ribosomal RNA processing-like protein): part of, IEA

Genes annotated directly: part of, IBA (5):
AT1G31660, PUM23, AT3G51270, AT3G49990, AT5G41190

Further genes annotated to more specific terms (2):
AT1G69070, EMB2762

GO term: preribosome, small subunit precursor
A preribosomal complex consisting of 20S pre-rRNA, ribosomal proteins including late-associating small subunit proteins, and associated proteins; a precursor of the eukaryotic cytoplasmic small ribosomal subunit.
Identifier: GO:0030688
Parent terms: is a preribosome
Child terms with annotated genes: Noc4p-Nop14p complex (2)
